Gene list: PEX29
Organism: Saccharomyces cerevisiae
Source: YeastEnrichr library PPI Hubs BioGRID 2018
Set type: interaction partners of the named gene

Genes (83):
ADE3, ALG2, ALT1, ASC1, ATF1, BFR1, CCR4, CDC19, COS10, COS7, DEF1, DFM1, DHH1, DPM1, DPP1, EGD1, EMC6, ENO2, ERG6, ERV29, GDA1, GOS1, GPC1, GPM1, HRP1,
HSP30, INP54, ISW1, LCB3, LSM12, MNN11, MPT5, MRPL3, NAB2, NOP1, NOP56, ORM2, PBP1, PEP4, PEX29, PEX30, PFA4, PGA3, PHO86, PHS1, PIS1, PLN1, POM33, PRM8, PUF3,
RFT1, RTN1, SBH1, SCP160, SCS2, SCS22, SEC22, SEC61, SOD2, SPC2, SRL2, SRP54, SSA1, SSA2, SSB1, SSM4, SSZ1, STM1, SVF1, TCB3, TVP15, TVP18, UFD2, ULP1, VMA2,
VPS73, VVS1, YDR476C, YET3, YIF1, YLR036C, YOP1, YPR159C-A
